Somatomotor areas
Mus musculus, Enrichr library Allen Brain Atlas

Set type: genes expressed above or below the brain average in a brain structure
Resource: http://www.brain-map.org/

Up-regulated or higher (301):
Sec24c, Dyrk2, Dr1, Insm2, Kcnb1, Speg, Sele, Mrps17, Echdc2, Vipr1, Slc9a9, Wwc1, Atg9a, Kcnh3, Tecpr2, Poldip2, Raph1, Pik3c2g, Vps4b, Stard8, Triap1, KIAA1715, Ttll11, Ctnnd2, Cox18,
Dusp3, Mtmr12, Ubtd2, Hecw2, Tjp1, Slc61a1, Arl5c, Gatad2b, Tbc1d30, Rab6a, Csmd1, Fadd, Ctu1, Nlk, Psmb10, Ier5, Golga2, Hgf, H1f3, Nanos1, Cacng3, Ncf4, Atrx, Cyb5d1, Tnfrsf11a,
Naif1, Prex1, Egr4, Gramd4, Myo9a, Pcnp, Antxrl, Ttc13, Nipa2, Nt5c, Chrm3, Syt16, Srpk2, Gipc1, Ctdp1, Zfp507, Zfp260, Tmem45a, Dclre1c, Mmp17, Apbb3, Ndst3, Dnase1l2, Kcnv1, Cd3g,
Cdk1, Man1c1, Gins1, Tmem42, Mras, C9ORF41, Tada1, Kcnq5, Hpgds, Cdk2ap2, Fbxl12, Atoh8, Hspbp1, D130043K22Rik, Mettl9, Fhod3, Usp12, Carmil2, Rps6ka3, Nol4, Egln1, Nlgn1, Trim50, Cebpe, Psmg3,
Srpx, Tmem151a, Uxs1, Opn1sw, Rasal2, Sgsm3, Snupn, Cdh10, Aqp2, Itgav, Pak1, Sel1l3, Tmem63c, C15ORF40, Zbtb45, Satb2, Tlnrd1, Smyd5, Or4e2, Gadl1, Rgs20, C16ORF91, Abhd14a, Mrpl38, Vapa,
Slc30a8, Xpnpep1, Tmem14a, Sh3bgrl3, C8ORF46, Ap4s1, Acsm3, Selenok, Or10j5, Hkdc1, Rb1, Scube1, Epor, Cadm2, Ttc7, Evi5, Ifrd1, Extl1, Cdh12, Dctn6, Nlrc3, Oip5, Htatip2, Ltk, Irf2,
Thpo, Ociad2, Mst1r, Melk, Dpp3, Zfp143, Dsg3, Hes5, Ube2e2, Zscan12, Gnl2, Rgs13, Cetn1, Sidt1, Stard3, Vps13a, Serpinc1, Septin8, Gnb1l, Rab11fip2, Ranbp3, Kcnb2, Cpne8, Oxsm, Hcfc2,
Rnf146, Smyd3, Gnrhr, Zdhhc8, Tyrobp, C12ORF45, Gk5, Cyrib, Tmem196, Pclo, Adgrf1, Zfp771, Susd4, Pusl1, Cetn2, Glt8d2, Rtn4rl2, Tmem121, Cdc26, Fubp3, Bmf, Myl4, Fat3, Hoxc12, Dpy19l1,
Igsf9b, Tnnc1, Wdr48, Arhgap32, Mllt3, Snw1, Capn5, Tmeff1, Zfp637, Fgfr1op2, Il17ra, Baiap2l2, Acap3, Lrrc4c, Inpp5d, Tex28, Tyrp1, Rragd, C17ORF96, Pcdha6, Ctnna2, Klf10, Klk5, Arpp19, Dact2,
Flrt1, Arl16, Ppm1k, Rab33a, Wnt10a, Vmo1, Pdzrn3, Emx1, Tubgcp6, ZNF43, Bdkrb1, Chst7, C17ORF59, Sytl2, Acvr1b, Bmp1, Susd5, Casc3, Nphp1, Septin1, Fxyd7, Trak2, Ephb6, Abcb6, Rab39b,
Dlgap3, St6gal2, Cck, Doc2a, Kcnh7, Rnf114, Ulk3, Prickle1, Gins2, Mrpl48, Tcf21, Utp25, Spry2, Rnf8, Man1a2, Echdc1, Gadd45b, Rbm7, Pef1, Opcml, Msl3, Slc50a1, Fam131b, Actr8, Afap1l1,
Adrb1, Mapk4, Qtman, Atl1, Egfl7, Sec61a1, Camk1g, Il1rapl2, Psmc3, Grk6, Pak5, Dkkl1, Rpap3, Nectin3, Dnajc14, CLEC18B, Abcd2, Rbbp9, Katnal1, Kcna6, Dlgap1, Smtnl1, Itpa, Cggbp1, Stap1,
Sec11a

Down-regulated or lower (300):
Csrp1, Baiap3, Htr1b, Znhit6, Htr2c, Slc6a12, Cachd1, SERPINB1, Zfp423, Lamp1, Fzd8, Itih3, Slc2a5, Clrn3, Scg2, Slc18a2, Carhsp1, Sema6a, Gabrq, Slc22a6, Fgfr2, Dlk1, Ret, S100a16, Frmd4b,
Slc44a1, Plekhf2, Gjc3, Capza1, Tulp4, Fgfr3, Trhr, Ncoa4, Slc6a9, Ets1, Nts, Dgka, Lmbr1l, Qdpr, Kctd9, Pcbp3, Rab31, Tbrg4, Ca2, Atp5pf, Daam2, Calb2, Inpp5f, Selenop, Sncaip,
Clec12a, Odad2, C14ORF37, Sytl3, Zbtb20, Lmo1, Slco3a1, Kif5b, Col9a1, Vwa1, Blmh, Atp1a2, Vim, Slc38a1, Kcnj13, Astl, Adamts2, Col11a1, Glo1, Pelo, Zfhx3, Tspan4, Cd74, Rab30, Isoc1,
Plp1, Optn, Pdgfrb, Slc36a4, Gab1, Gkap1, Elovl5, Rhog, Arhgef10, Olfml1, Atp13a5, Usp54, Plcd4, Spry1, Arrdc3, LGALS9B, Magel2, Gmps, Btg1, Gprc5b, Snx22, Slc4a2, Plekhg3, Clic4, Cldn11,
Glra2, Lamb2, Palld, Mpnd, Entpd6, Aldh1l1, Lrig1, Gfap, Cstb, Glul, Ngb, Rcbtb2, Ece2, Ebf3, Plekhh1, Peg10, Izumo3, Dbi, Sema3b, Mrps28, Sema6d, Rcl1, Amy2b, Slc8a3, Lat,
Rpn2, Krt25, Slc6a11, Orc3, Parvg, Mobp, Pycr3, Slc4a4, Pnpo, Gpx3, Rbm4, Aldh18a1, Col5a2, Tbc1d4, Qki, Eps15l1, Ehd4, Gphn, Rfk, Abat, Gfi1b, Aldh1a2, Pacs2, Ppox, Cd63,
Pax6, Rxrb, Slc17a6, Apoe, Chst2, Sdr39u1, Ttc39a, Itgb1bp1, Ubl4a, Gatm, Hopx, Lrrc42, Il17rb, Pbx3, Fa2h, Sox10, Cacna2d2, Vat1, Kcnk13, Ndufaf1, Phgdh, Sparc, Pofut2, Nrf1, Clcn5,
Jam2, Slc5a3, Bcan, Gpr101, Oaz2, Eml6, Mtrr, St8sia4, Kcnj16, CYP2J2, Tacr3, Tbck, Ampd3, Fnta, Hspb8, Idh2, Tppp3, Gpr37, Cnn3, Syt10, Wscd1, Endod1, Slc29a1, Grb10, C1ql2,
Tspan2, Prr5l, Calcr, Zcchc12, Mbp, Pcsk6, Cp, Lrsam1, Mag, Adamts1, Nrsn2, Dpysl3, Ca14, Aspa, Rcan3, Pnck, Rps24, Dennd5a, Tmem176a, Oprm1, Nectin4, Creb5, Pla2g7, Tmem63a, Nxph4,
Esyt1, Cmtm5, Pmp22, Kcnj10, Cds2, Nfyc, Abhd4, Otp, Trabd, Cryab, Ankfn1, Gdpd2, Serpinh1, Mylk, Gal, Galr1, Trpm3, Tfpi, Plxnc1, Hepacam, Tbkbp1, Ak8, Ndrg1, Gfra1, Ndufv3,
Amigo2, Gpr137, Ttyh2, Zdhhc20, Rec8, Slc38a4, Ccdc137, Cnmd, Igdcc4, Mog, Irag1, Pigp, Clic6, Cd81, Fgfr1, Atp11a, Btd, Msl1, Sox13, Unc5b, Rasgrp3, Ciao1, Ctnna3, Map2k6, Vtn,
Aqp4, Zfp521, Inpp4b, Lgals8, Nr4a2, Ptgds, Grik1, Olig1, Osbpl9, Lpar1, Maged2, Ift52, Gja1, Ecel1, Fbln1, Galnt1, Sema4g, Gltp, Adipor2, Ltbp3, Opalin, Spag1, Slc9a7, Mgarp, Dpysl5
